# granulo mono progenitor

Organism: Mus musculus
Source: Enrichr library Mouse Gene Atlas
Set type: genes expressed above or below average in a tissue or tissue sample
Resource: http://biogps.org/downloads/

Genes (124):
- 2010109K09Rik (RIKEN cDNA 2010109K09 gene)
- 4833420D23Rik (RIKEN cDNA 4833420D23 gene)
- 5930433N17Rik (RIKEN cDNA 5930433N17 gene)
- 9430069I07Rik (RIKEN cDNA 9430069I07 gene)
- A330048O09Rik (RIKEN cDNA A330048O09 gene)
- Accs (1-aminocyclopropane-1-carboxylate synthase (inactive))
- Afg3l1 (AFG3-like AAA ATPase 1)
- Agps (alkylglycerone phosphate synthase)
- Alg8 (ALG8 alpha-1,3-glucosyltransferase)
- Aopep (aminopeptidase O)
- Ap5z1 (adaptor-related protein complex 5, zeta 1 subunit)
- Arih1 (ariadne RBR E3 ubiquitin protein ligase 1)
- Art2a (ADP-ribosyltransferase 2a)
- Atp8b4 (ATPase, class I, type 8B, member 4)
- Rad54l (RAD54 like (S. cerevisiae))
- B230220N19Rik (RIKEN cDNA B230220N19 gene)
- BC005764
- BC035044 (cDNA sequence BC035044)
- Bub1b (BUB1B, mitotic checkpoint serine/threonine kinase)
- C030045M22Rik (RIKEN cDNA C030045M22 gene)
- C76751 (expressed sequence C76751)
- C79845 (expressed sequence C79845)
- Cbx5 (chromobox 5)
- Cdadc1 (cytidine and dCMP deaminase domain containing 1)
- Cdc25a (cell division cycle 25A)
- Cdc45 (cell division cycle 45)
- Cdc73 (cell division cycle 73, Paf1/RNA polymerase II complex component)
- Cdk6 (cyclin dependent kinase 6)
- Cenpk (centromere protein K)
- Cenpo (centromere protein O)
- Cenpu (centromere protein U)
- Cers6 (ceramide synthase 6)
- Chlsn (cholesin)
- Chst13 (carbohydrate sulfotransferase 13)
- Ctsg (cathepsin G)
- D12Ertd123e (DNA segment, Chr 12, ERATO Doi 123, expressed)
- D13Ertd150e (DNA segment, Chr 13, ERATO Doi 150, expressed)
- D230038C21
- D7Wsu130e (DNA segment, Chr 7, Wayne State University 130, expressed)
- D9Ertd241e (DNA segment, Chr 9, ERATO Doi 241, expressed)
- Dcps (decapping enzyme, scavenger)
- Ddhd2 (DDHD domain containing 2)
- Dhx9 (DExH-box helicase 9)
- Dnai2 (dynein axonemal intermediate chain 2)
- Dnajc11 (DnaJ heat shock protein family (Hsp40) member C11)
- Dscc1 (DNA replication and sister chromatid cohesion 1)
- Dtl (denticleless E3 ubiquitin protein ligase)
- E2f6 (E2F transcription factor 6)
- Ern1 (endoplasmic reticulum to nucleus signalling 1)
- Exo1 (exonuclease 1)
- Exog (exo/endonuclease G)
- Exosc1 (exosome component 1)
- Fam133b (family with sequence similarity 133, member B)
- Fam185a (family with sequence similarity 185, member A)
- Fancd2 (Fanconi anemia, complementation group D2)
- Fibp (fibroblast growth factor (acidic) intracellular binding protein)
- Fut7 (fucosyltransferase 7)
- Gins1 (GINS complex subunit 1)
- Gm2629 (predicted gene 2629)
- Hdhd5 (haloacid dehalogenase like hydrolase domain containing 5)
- Hells (helicase, lymphoid specific)
- Hira (histone cell cycle regulator)
- Huwe1 (HECT, UBA and WWE domain containing 1)
- Impa2 (inositol monophosphatase 2)
- Ints7 (integrator complex subunit 7)
- Kcnk12 (potassium channel, subfamily K, member 12)
- Kctd20 (potassium channel tetramerisation domain containing 20)
- Kif13b (kinesin family member 13B)
- LOC100503167
- Macroh2a1 (macroH2A.1 histone)
- Mapkapk3 (mitogen-activated protein kinase-activated protein kinase 3)
- Mbd3l2 (methyl-CpG binding domain protein 3-like 2)
- Mblac1 (metallo-beta-lactamase domain containing 1)
- Mgat5 (mannoside acetylglucosaminyltransferase 5)
- Mgme1 (mitochondrial genome maintenance exonuclease 1)
- Micos13 (mitochondrial contact site and cristae organizing system subunit 13)
- Mmut (methylmalonyl-Coenzyme A mutase)
- Mogs (mannosyl-oligosaccharide glucosidase)
- Mpo (myeloperoxidase)
- Mrpl19 (mitochondrial ribosomal protein L19)
- Ms4a3 (membrane-spanning 4-domains, subfamily A, member 3)
- Mtus2 (microtubule associated tumor suppressor candidate 2)
- Ndc1 (NDC1 transmembrane nucleoporin)
- Nin (ninein)
- Nmur2 (neuromedin U receptor 2)
- Nrg2 (neuregulin 2)
- Nusap1 (nucleolar and spindle associated protein 1)
- Obi1 (ORC ubiquitin ligase 1)
- Pax1 (paired box 1)
- Pif1 (PIF1 5'-to-3' DNA helicase)
- Pigu (phosphatidylinositol glycan anchor biosynthesis, class U)
- Pold3 (polymerase (DNA-directed), delta 3, accessory subunit)
- Pole2 (polymerase (DNA directed), epsilon 2 (p59 subunit))
- Prss16 (serine protease 16 (thymus))
- Prtn3 (proteinase 3)
- Psmg4 (proteasome (prosome, macropain) assembly chaperone 4)
- Pus7l (pseudouridylate synthase 7-like)
- Pxylp1 (2-phosphoxylose phosphatase 1)
- Rad18 (RAD18 E3 ubiquitin protein ligase)
- SIGLEC5
- Sike1 (suppressor of IKBKE 1)
- Skp2 (S-phase kinase-associated protein 2)
- Slc35a4 (solute carrier family 35, member A4)
- Smarcc1 (SWI/SNF related BAF chromatin remodeling complex subunit C1)
- Stt3a (STT3, subunit of the oligosaccharyltransferase complex, homolog A (S. cerevisiae))
- Suv39h1 (suppressor of variegation 3-9 1)
- Sypl1 (synaptophysin like 1)
- Tektip1 (tektin bundle interacting protein 1)
- Tifab (TRAF-interacting protein with forkhead-associated domain, family member B)
- Top3b (topoisomerase (DNA) III beta)
- Tra2b (transformer 2 beta)
- Trdmt1 (tRNA aspartic acid methyltransferase 1)
- Trim45 (tripartite motif-containing 45)
- Trmt44 (tRNA methyltransferase 44)
- Ube2w (ubiquitin-conjugating enzyme E2W (putative))
- Umps (uridine monophosphate synthetase)
- Ung (uracil DNA glycosylase)
- Vps13c (vacuolar protein sorting 13C)
- Xpc (xeroderma pigmentosum, complementation group C)
- Xrcc2 (X-ray repair complementing 2)
- Xrcc3 (X-ray repair complementing 3)
- Zbtb34 (zinc finger and BTB domain containing 34)
- Zcchc17 (zinc finger, CCHC domain containing 17)
- Zfp111 (zinc finger protein 111)
